Agarivorans albus: curated Gene Ontology annotations
Source: UniProt-GOA
Evidence codes: IDA direct assay; ISS sequence or structural similarity

carbohydrate catabolic process (biological process, GO:0016052)
- agaB34 (Beta-agarase AgaB34): involved in, ISS
- P85974 (Beta-agarase AgaA34): involved in, IDA PMID:18071641

beta-agarase activity (molecular function, GO:0033916)
- agaB34: enables, ISS
- P85974: enables, IDA PMID:18071641

extracellular region (cellular component, GO:0005576)
- agaB34: located in, ISS
- P85974: located in, IDA PMID:18071641
